Organism: Mus musculus
Source: miEAA, MNDR mature

microRNAs (2):
mmu-miR-1a-3p mmu-miR-122-5p

microRNA set: Canavan disease
